relapsing-remitting multiple sclerosis
Homo sapiens, Enrichr library Jensen DISEASES

Set type: genes associated with a disease
Resource: http://diseases.jensenlab.org/

Genes (17):
CELF1, CELF2, EIF3J, ELAVL1, ELAVL2, ELAVL3, ELAVL4, HNRNPLL, PABPC1, PABPN1L, PTBP1, RRM1, RRM2, SRSF1, TIA1, TIAL1, U2AF2
